Organism: Homo sapiens
Source: ChEA3 tissue library, upper GI
Content: genes co-expressed with the factor in samples of this tissue

Co-expressed genes (300):
PRPF19, U2AF2, NELFB, TMED8, AP000275.65, XRN2, RP3-347M6.1, HNRNPA2B1, PPIAL4A, ZCCHC2, SLC31A2, FAM120B, RPS20P24, BTG3P1, ZXDC, CFAP144P1, RP11-420H19.3, AC012671.2, RP11-404O13.4, CCAR2, SEC16A, POTEB3, RP11-306I1.1, SPMIP4, RCC2,
RP11-241F15.10, PLCH1, CTB-52I2.4, HNRNPUL2-BSCL2, PRSS54, HDAC1, PFDN6, C19orf25, NSMF, LAMA5, BORA, NUP58, AK4P1, FAM153A, HERPUD2, SULF2, EIF3B, HMGA1, CRYBB3, ANKAR, AC002985.3, FAM238B, GDI2, ARHGAP30, RP11-603B24.2,
FARSB, VARS1, HSPE1-MOB4, SNX5, ATP6AP1, DARS2, FCRL1, RP11-274B21.4, SLC25A5P1, POLE, RPS4XP23, CTD-2033A16.2, CCDC200, USP32P3, ADM2, C16orf86, UPF1, CLPTM1L, EIF5A, HACL2, AC011290.5, RPL18AP3, MT-CO1, PIP5K1A, RYK,
LMNB1, MROH6, TNFRSF10A, TSSK6, CS, LY6E, CCT3, IARS1, YWHAG, PRPS1P2, GDA, NUCLEOLIN, ILF3, NECAB2, TIGD3, TLX1, GEMIN4, GINS1, RINT1, SEPTIN9, ECPAS, ATP5F1B, SSTR5, XRCC6, FOXM1,
NOP2, IVD, KRT8P8, CYFIP1, XRCC6P2, PKM, EEF1A1P16, FGFR3, TNFRSF25, SHLD2, PDIA3, RHBDF2, YWHAZP5, MTHFD1, HNRNPA1P8, SLC25A5, GEMIN8P4, RELL2, CERT1, PABPC1L, POM121, RAI1, LIMK2, YBX1P2, FOXJ3,
SUPT16H, SEC24C, AGRN, TECPR2, SRP9P1, RUSF1, TVP23C-CDRT4, ALG1L6P, KIRREL1, HMX1, CLSTN1, RP11-989E6.13, MTDH, VAX2, NEK2P4, SLC9A3P2, KLK14, APH1A, MTSS2, RPS2P5, HOXD11, WNT10A, LPCAT3, LDHAP3, LDHAP7,
RAVER1, YBX1, KPNA2, GAPDH, STIP1, AC004129.9, UTP20, TWF1, RPS10P20, KIAA0319L, PFN1, TPX2, TP53TG5, TP73, AC013268.3, HOXD13, IQCJ-SCHIP1, DHX9, ANKRD52, GJA3, ANXA2P1, BAZ1B, TSSK5P, AC112229.1, RP3-455J7.3,
FKBP10, KHSRP, RANP1, EID2, GOT2, GAPDHP58, KRT9, FASN, CCT5, EIF4G1, HNRNPA3P12, HSP90AB1, ULBP3, C1QL4, ESRP2, SLC35H1, PTPN11, MRGBP, FIBCD1, CCT6A, SNRNP200, EIF4H, FOXRED1, AC010677.5, KRT8P32,
ACTL8, RAB7A, FAM53A, PADI3, RP11-262H14.5, ACTBP9, HSFX1, PDLIM1, GNAS, RPL9P29, IRAK1, SWAP70, GANAB, VAV2, BOP1, MYBL2, COL17A1, POTEF, UBQLN4P1, HSPE1P3, EEF1A1P2, TKT, ALDOA, RP11-500M8.7, EFNA2,
KLK4, SLC25A6, RANGAP1, LSM14B, FAM199X, SRSF1, RP11-73M18.2, MTHFD1L, VOPP1, LSR, WNT3A, HSP90B1, AL021546.6, PRRC2A, SLC25A5P5, USP5, ALX4, RP5-961K14.1, RPN2, LHX3, DHRS2, POLR3G, XBP1, FAM201B, SNRPFP1,
YWHAZP2, HOXD12, SUMF2, AC090945.1, AARS1, PLK1, PXN, HNRNPA3P10, ZC3H7B, SORBS3, KREMEN2, NONO, PSPHP1, SSU72L5, POLR2A, KRT8P14, HNRNPAB, HSPD1, RP11-244F12.1, ATP1A1, HNRNPA1P26, DIAPH1, KRT74, UGT1A3, LAMP1,
RAD51, SSU72L2, ADCY7, MTX1LP, CCT5P2, TPM3, USB1, ACTR2, TOR3A, TEX19, HNRNPA1P59, PCDHGB9P, ACTBP1, INHA, ADAR, SCD, NPM1P27, HMGA1P8, UHMK1, ABHD17AP4, ELF4, EEF1A1P27, SF3B3, HTR6, UTP4

Transcription factor: SAFB (scaffold attachment factor B)
